# B-cell immunodeficiency-limb anomaly-urogenital malformation syndrome ORPHA:567502

Organism: Homo sapiens
Source: Enrichr library Orphanet Augmented 2021
Set type: genes associated with a disease
Resource: http://www.orphadata.org/

Genes (101):
PUM2, MIB1, FUBP1, RAD21, ZMYM2, PHF3, PBRM1, CPSF6, USP24, IREB2, SF3B1, ADNP, SETD2, MTREX, RFX7, XPO1, KDM3B, WRN, PCM1, PIKFYVE, CCDC14, PAXBP1, SMARCC1, ICE1, TASOR,
SFPQ, U2SURP, BCLAF1, USP34, PDS5A, CASD1, ALMS1, OPA1, PRKDC, CHD8, ATRX, TPR, DICER1, CKAP5, HNRNPU, KDM1A, MSH6, CASP8AP2, CUL3, PRP4K, SMARCA5, HNRNPR, TNKS, UBE3A, SCAF8,
CSDE1, AKAP11, SMARCAD1, PHIP, POLA1, DHX9, RBAK, QSER1, RBM27, MSH2, ZMYM4, ZNF678, NUCKS1, GTF2I, RANBP2, CBX5, PDS5B, RBM26, SKIC3, POLR2B, SMC3, ZNF510, MBTD1, DDX17, MATR3,
TRIM33, SENP6, XPO4, PSIP1, N4BP2, CAND1, TOP2B, BIRC6, RIF1, C2CD5, ANKRD17, NSD3, EIF4B, BAZ1B, TOPBP1, RBM12B, NUP133, ZNF146, BTAF1, PANK3, UBR5, CAPRIN1, RFC1, ARID2, USP7,
PHF6
